IGSF8 (Homo sapiens): relations recorded in curated interaction databases

IGSF8 interacts with A2M (BioGRID) [PMID 21163940]; ACE2 (BioGRID) [PMID 37499664]; ACTG2 (BioGRID) [PMID 33961781]; ACTN1 (BioGRID) [PMID 23463506]; ACTN2 (BioGRID) [PMID 23463506]; ACTN4 (BioGRID) [PMID 23463506]; ADAM10 (IntAct) [PMID 26686862]; ADPRS (BioGRID) [PMID 26186194]; AKT1 (BioGRID) [PMID 23463506]; ALYREF (BioGRID) [PMID 23463506]; ANP32B (BioGRID) [PMID 23463506]; ATP1B3 (BioGRID) [PMID 33961781]; BCAR1 (BioGRID) [PMID 33001583]; BSCL2 (BioGRID) [PMID 33961781]; CAPRIN1 (BioGRID) [PMID 23463506]; CAPS (BioGRID) [PMID 33961781]; CCT3 (BioGRID) [PMID 23463506]; CCT4 (BioGRID) [PMID 23463506]; CD19 (IntAct/BioGRID) [PMID 28514442, 33961781]; CD81 (IntAct/BioGRID/HPRD) [PMID 11673522, 32900848, 33961781]; CD82 (BioGRID/HPRD) [PMID 12750295]; CD9 (IntAct/BioGRID/HPRD) [PMID 11504738, 23289620, 26186194, 26686862, 28514442, 30833792 and 1 more]; CFL1 (BioGRID) [PMID 23463506]; CFL2 (BioGRID) [PMID 23463506]; CLDN19 (BioGRID) [PMID 33961781].
IGSF8 interacts with CLEC4A (BioGRID) [PMID 33961781]; CLGN (BioGRID) [PMID 33961781]; CSNK2A1 (BioGRID) [PMID 23463506]; CTLA4 (BioGRID) [PMID 33961781]; DAGLB (IntAct/BioGRID) [PMID 26186194, 28514442, 33961781]; DDX17 (BioGRID) [PMID 23463506]; DDX3X (BioGRID) [PMID 23463506]; DDX3Y (BioGRID) [PMID 23463506]; DDX5 (BioGRID) [PMID 23463506]; DHX15 (BioGRID) [PMID 23463506]; DNAH14 (IntAct/BioGRID) [PMID 26186194, 28514442, 33961781]; DNAJC14 (IntAct/BioGRID) [PMID 26186194, 28514442, 33961781]; DNM2 (BioGRID) [PMID 33961781]; DNM3 (BioGRID) [PMID 26186194]; EEF1A2 (BioGRID) [PMID 23463506]; EEF1B2 (BioGRID) [PMID 23463506]; EEF1D (BioGRID) [PMID 23463506]; EEF1G (BioGRID) [PMID 23463506]; EFNB3 (IntAct/BioGRID) [PMID 28514442, 33961781]; EIF2B2 (BioGRID) [PMID 26186194]; EIF2B4 (BioGRID) [PMID 26186194]; EIF2B5 (BioGRID) [PMID 26186194, 33961781]; EIF3A (BioGRID) [PMID 23463506]; EIF3B (BioGRID) [PMID 23463506]; EIF3C (BioGRID) [PMID 23463506].
IGSF8 interacts with EIF3CL (BioGRID) [PMID 23463506]; EIF3E (BioGRID) [PMID 23463506]; EIF3F (BioGRID) [PMID 23463506]; EIF3G (BioGRID) [PMID 23463506]; EIF3H (BioGRID) [PMID 23463506]; EIF3I (BioGRID) [PMID 23463506]; EIF3K (BioGRID) [PMID 23463506]; EIF3L (BioGRID) [PMID 23463506]; ELP1 (BioGRID) [PMID 23463506]; FAU (BioGRID) [PMID 23463506]; FBXO6 (BioGRID) [PMID 22268729]; FLNA (BioGRID) [PMID 23463506]; FLNC (BioGRID) [PMID 23463506]; FTH1 (BioGRID) [PMID 23463506]; FTL (BioGRID) [PMID 23463506]; GDPD5 (IntAct/BioGRID) [PMID 28514442, 33961781]; GHITM (BioGRID) [PMID 33961781]; H1-1 (BioGRID) [PMID 23463506]; H1-2 (BioGRID) [PMID 23463506]; H1-3 (BioGRID) [PMID 23463506]; H1-4 (BioGRID) [PMID 23463506]; H2BC1 (BioGRID) [PMID 23463506]; H2BC10 (BioGRID) [PMID 23463506]; H2BC11 (BioGRID) [PMID 23463506]; H2BC12 (BioGRID) [PMID 23463506].
IGSF8 interacts with H2BC13 (BioGRID) [PMID 23463506]; H2BC14 (BioGRID) [PMID 23463506]; H2BC15 (BioGRID) [PMID 23463506]; H2BC17 (BioGRID) [PMID 23463506]; H2BC18 (BioGRID) [PMID 23463506]; H2BC3 (BioGRID) [PMID 23463506]; H2BC4 (BioGRID) [PMID 23463506]; H2BC5 (BioGRID) [PMID 23463506]; H2BC6 (BioGRID) [PMID 23463506]; H2BC7 (BioGRID) [PMID 23463506]; H2BC8 (BioGRID) [PMID 23463506]; H2BC9 (BioGRID) [PMID 23463506]; H3-3A (BioGRID) [PMID 23463506]; H3-3B (BioGRID) [PMID 23463506]; H3-4 (BioGRID) [PMID 23463506]; H3C1 (BioGRID) [PMID 23463506]; H3C10 (BioGRID) [PMID 23463506]; H3C11 (BioGRID) [PMID 23463506]; H3C12 (BioGRID) [PMID 23463506]; H3C13 (BioGRID) [PMID 23463506]; H3C14 (BioGRID) [PMID 23463506]; H3C15 (BioGRID) [PMID 23463506]; H3C2 (BioGRID) [PMID 23463506]; H3C3 (BioGRID) [PMID 23463506]; H3C4 (BioGRID) [PMID 23463506].
IGSF8 interacts with H3C6 (BioGRID) [PMID 23463506]; H3C7 (BioGRID) [PMID 23463506]; H3C8 (BioGRID) [PMID 23463506]; HADHB (BioGRID) [PMID 26186194]; HBA1 (IntAct/BioGRID) [PMID 26186194, 28514442, 33961781]; HBA2 (IntAct/BioGRID) [PMID 26186194, 28514442, 33961781]; HBD (BioGRID) [PMID 26186194]; HLA-DQA1 (BioGRID) [PMID 33961781]; HNF4A (BIND) [PMID 14988562]; HNRNPA1 (BioGRID) [PMID 23463506]; HNRNPA2B1 (BioGRID) [PMID 23463506]; HNRNPA3 (BioGRID) [PMID 23463506]; HNRNPD (BioGRID) [PMID 23463506]; HNRNPH1 (BioGRID) [PMID 23463506]; HNRNPK (BioGRID) [PMID 23463506]; HNRNPM (BioGRID) [PMID 23463506]; HNRNPU (BioGRID) [PMID 23463506]; IBTK (BioGRID) [PMID 23463506]; IFI16 (BioGRID) [PMID 23463506]; IGDCC4 (BioGRID) [PMID 33961781]; ILF2 (BioGRID) [PMID 23463506]; ILF3 (BioGRID) [PMID 23463506]; IPPK (BioGRID) [PMID 33961781]; ITM2B (BioGRID) [PMID 33961781]; KDSR (BioGRID) [PMID 33961781].
IGSF8 interacts with KRTAP1-1 (IntAct/BioGRID) [PMID 32296183]; KRTAP1-3 (IntAct/BioGRID) [PMID 32296183]; KRTAP10-3 (BioGRID) [PMID 25416956]; KRTAP10-4 (IntAct/BioGRID) [PMID 25416956]; KRTAP10-7 (IntAct/BioGRID) [PMID 25416956, 32296183]; KRTAP10-8 (IntAct/BioGRID) [PMID 25416956, 32296183]; KRTAP10-9 (IntAct/BioGRID) [PMID 25416956]; KRTAP2-3 (BioGRID) [PMID 32296183]; KRTAP2-4 (IntAct/BioGRID) [PMID 32296183]; KRTAP4-12 (BioGRID) [PMID 21516116]; KRTAP5-7 (IntAct/BioGRID) [PMID 32296183]; LMBR1L (BioGRID) [PMID 31073040]; LSM3 (BioGRID) [PMID 23463506]; MAPT (IntAct) [PMID 32812023]; MBLAC2 (IntAct/BioGRID) [PMID 26186194, 28514442, 33961781]; MCM5 (BioGRID) [PMID 23463506]; MMRN1 (IntAct/BioGRID) [PMID 28514442, 33961781]; MSN (BioGRID) [PMID 23463506]; MYH3 (BioGRID) [PMID 23463506]; NCDN (BioGRID) [PMID 33961781]; NCL (BioGRID) [PMID 23463506]; NPM1 (BioGRID) [PMID 23463506]; NRSN1 (BioGRID) [PMID 33961781]; OCLN (IntAct/BioGRID) [PMID 26186194, 28514442, 33961781]; PABPC1 (BioGRID) [PMID 23463506].
IGSF8 interacts with PCBP2 (BioGRID) [PMID 23463506]; PDCD4 (BioGRID) [PMID 23463506]; PDIA6 (BioGRID) [PMID 23463506]; PKM (BioGRID) [PMID 23463506]; PRPF8 (BioGRID) [PMID 23463506]; PURA (BioGRID) [PMID 23463506]; RARA (BioGRID) [PMID 23463506]; RBBP4 (BioGRID) [PMID 23463506]; RFX3 (IntAct/BioGRID) [PMID 28514442]; RNF4 (BioGRID) [PMID 29180619]; RPL11 (BioGRID) [PMID 23463506]; RPL12 (BioGRID) [PMID 23463506]; RPL13 (BioGRID) [PMID 23463506]; RPL13A (BioGRID) [PMID 23463506]; RPL17 (BioGRID) [PMID 23463506]; RPL18 (BioGRID) [PMID 23463506]; RPL19 (BioGRID) [PMID 23463506]; RPL22 (BioGRID) [PMID 23463506]; RPL23A (BioGRID) [PMID 23463506]; RPL24 (BioGRID) [PMID 23463506]; RPL26 (BioGRID) [PMID 23463506]; RPL26L1 (BioGRID) [PMID 23463506]; RPL27 (BioGRID) [PMID 23463506]; RPL27A (BioGRID) [PMID 23463506]; RPL30 (BioGRID) [PMID 23463506].
IGSF8 interacts with RPL31 (BioGRID) [PMID 23463506]; RPL35 (BioGRID) [PMID 23463506]; RPL35A (BioGRID) [PMID 23463506]; RPL36 (BioGRID) [PMID 23463506]; RPL4 (BioGRID) [PMID 23463506]; RPL5 (BioGRID) [PMID 23463506]; RPL6 (BioGRID) [PMID 23463506]; RPL7A (BioGRID) [PMID 23463506]; RPL8 (BioGRID) [PMID 23463506]; RPL9 (BioGRID) [PMID 23463506]; RPL9P7 (BioGRID) [PMID 23463506]; RPL9P8 (BioGRID) [PMID 23463506]; RPLP0 (BioGRID) [PMID 23463506]; RPLP2 (BioGRID) [PMID 23463506]; RPN2 (BioGRID) [PMID 36168628]; RPS13 (BioGRID) [PMID 23463506]; RPS14 (BioGRID) [PMID 23463506]; RPS15 (BioGRID) [PMID 23463506]; RPS16 (BioGRID) [PMID 23463506]; RPS18 (BioGRID) [PMID 23463506]; RPS19 (BioGRID) [PMID 23463506]; RPS2 (BioGRID) [PMID 23463506]; RPS23 (BioGRID) [PMID 23463506]; RPS25 (BioGRID) [PMID 23463506]; RPS26P11 (BioGRID) [PMID 23463506].
IGSF8 interacts with RPS28 (BioGRID) [PMID 23463506]; RPS3 (BioGRID) [PMID 23463506]; RPS3A (BioGRID) [PMID 23463506]; RPS4X (BioGRID) [PMID 23463506]; RPS4Y1 (BioGRID) [PMID 23463506]; RPS6 (BioGRID) [PMID 23463506]; RPS8 (BioGRID) [PMID 23463506]; RPS9 (BioGRID) [PMID 23463506]; SART3 (BioGRID) [PMID 23463506]; SCAMP3 (BioGRID) [PMID 33961781]; SERPINB9 (BioGRID) [PMID 23463506]; SET (BioGRID) [PMID 23463506]; SF3B3 (BioGRID) [PMID 23463506]; SNRPA1 (BioGRID) [PMID 23463506]; SNRPB (BioGRID) [PMID 23463506]; SNRPD1 (BioGRID) [PMID 23463506]; SNRPD3 (BioGRID) [PMID 23463506]; SRP14 (BioGRID) [PMID 23463506]; SRSF3 (BioGRID) [PMID 23463506]; SRSF8 (BioGRID) [PMID 23463506]; ST14 (BioGRID) [PMID 33961781]; SUPT16H (BioGRID) [PMID 23463506]; SYNCRIP (BioGRID) [PMID 23463506]; TBRG4 (IntAct/BioGRID) [PMID 26186194, 28514442, 33961781]; TCOF1 (BioGRID) [PMID 23463506].
IGSF8 interacts with TGM1 (IntAct/BioGRID) [PMID 32296183]; TGOLN2 (BioGRID) [PMID 35696571]; TMEM160 (BioGRID) [PMID 26186194, 33961781]; TMEM30A (BioGRID) [PMID 33961781]; TMEM30B (IntAct/BioGRID) [PMID 28514442, 33961781]; TMX1 (IntAct/BioGRID) [PMID 28514442, 33961781]; TMX4 (IntAct/BioGRID) [PMID 28514442, 33961781]; TRIM67 (BioGRID) [PMID 36215168]; TSPAN15 (IntAct/BioGRID) [PMID 26686862, 33961781]; TSPAN5 (IntAct) [PMID 26686862]; TUBA1A (BioGRID) [PMID 23463506]; TUBA1B (BioGRID) [PMID 23463506]; TUBA4A (BioGRID) [PMID 23463506]; TUBA8 (BioGRID) [PMID 23463506]; TUBB (BioGRID) [PMID 23463506]; TUBB4A (BioGRID) [PMID 23463506]; TUBB6 (BioGRID) [PMID 23463506]; TUBB7P (BioGRID) [PMID 23463506]; TUBE1 (BioGRID) [PMID 23463506]; VIRMA (BioGRID) [PMID 29507755]; VPS35 (BioGRID) [PMID 23463506]; XRCC5 (BioGRID) [PMID 23463506]; XRCC6 (BioGRID) [PMID 23463506]; YBX1 (BioGRID) [PMID 23463506]; YBX2 (BioGRID) [PMID 23463506].
IGSF8 interacts with YBX3 (BioGRID) [PMID 23463506].